Organism: Mus musculus
Source: Alliance of Genome Resources disease annotations
Evidence codes: IEA electronic annotation; TAS traceable author statement

Associated genes (2):
- Fgfr2 (fibroblast growth factor receptor 2): implicated via orthology, IEA based on FGFR2 (Hsa)
- Fgf10 (fibroblast growth factor 10): implicated, TAS (Fgf10<tm1Wss>) PMID:27590203

Disease: lacrimoauriculodentodigital syndrome 1
A syndrome that has material basis in heterozygous mutation in the tyrosine kinase domain of the FGFR2 gene on chromosome 10q26 and that is characterized by autosomal dominant inheritance of abnormalities affecting the lacrimal and salivary glands and ducts, ears, teeth and fingers and toes.
Identifier: DOID:0050331
Synonyms: Lacrimo-auriculo-dento-digital syndrome 1; LADD1; LADD Syndrome 1
Parent terms: is a autosomal dominant disease; is a LADD syndrome
